Organism: Rattus norvegicus
Source: Gene Ontology annotations
Aspect: biological process
Evidence codes: IBA biological aspect of ancestor; IEA electronic annotation; ISO sequence orthology

Genes annotated directly (1):
- Esm1 (endothelial cell-specific molecule 1): involved in, IBA; IEA; ISO

GO term: positive regulation of hepatocyte growth factor receptor signaling pathway
Any process that activates or increases the frequency, rate or extent of hepatocyte growth factor receptor signaling pathway.
Identifier: GO:1902204
Synonyms: activation of HGF receptor signaling pathway; activation of HGF receptor signalling pathway; positive regulation of HGF receptor signaling pathway; positive regulation of HGF receptor signalling pathway; up regulation of hepatocyte growth factor receptor signaling pathway; up regulation of HGF receptor signaling pathway
Parent terms: is a positive regulation of signal transduction; is a regulation of hepatocyte growth factor receptor signaling pathway
Regulates: positively regulates hepatocyte growth factor receptor signaling pathway
